# absent adrenal gland

Organism: Mus musculus
Source: Mouse Genome Informatics, Mammalian Phenotype annotations of single-gene genotypes

absence of the pair of endocrine glands located above the kidney that are responsible for steroid hormone secretion from the cortex and neurotransmitter (such as epinephrine and norepinephrine) secretion from the medulla

Genes whose perturbation gives this phenotype (13):
- Adnp2 (ADNP homeobox 2): Adnp2<em3(IMPC)Tcp>/Adnp2<+>
- Aire (autoimmune regulator): Aire<tm1Pltn>/Aire<tm1Pltn> PMID:11854172
- Cited2 (Cbp/p300-interacting transactivator, with Glu/Asp-rich carboxy-terminal domain, 2): Cited2<tm1Bha>/Cited2<tm1Bha> PMID:11694877; Cited2<tm1Bha>/Cited2<tm1Bha> PMID:15615595
- Cox6b1 (cytochrome c oxidase, subunit 6B1): Cox6b1<em1(IMPC)Tcp>/Cox6b1<+>
- Gli3 (GLI-Kruppel family member GLI3): Gli3<tm1Urt>/Gli3<tm1Urt> PMID:11978771
- Mogs (mannosyl-oligosaccharide glucosidase): Mogs<tm1(KOMP)Vlcg>/Mogs<+>
- Nr5a1 (nuclear receptor subfamily 5, group A, member 1): Nr5a1<tm1Enl>/Nr5a1<tm1Enl> PMID:8563022; Nr5a1<tm1Jmi>/Nr5a1<tm1Jmi> PMID:7479914; Nr5a1<tm1Klp>/Nr5a1<tm1Klp> PMID:8187173; 3 more
- Osr1 (odd-skipped related transcription factor 1): Osr1<tm1Jian>/Osr1<tm1Jian> PMID:16223478
- Pbx1 (pre B cell leukemia homeobox 1): Pbx1<tm1Mlc>/Pbx1<tm1Mlc> PMID:14595835
- Pomc (pro-opiomelanocortin-alpha): Pomc<tm2Ute>/Pomc<tm2Ute> PMID:10470087
- srn (siren): srn/srn PMID:5418338
- Wdr11 (WD repeat domain 11): Wdr11<em1(IMPC)Mbp>/Wdr11<em1(IMPC)Mbp>
- Wt1 (WT1 transcription factor): Wt1<tm1Jae>/Wt1<tm1Jae> PMID:10469569

Identifier: MP:0005313
Synonyms: absence of adrenal glands
Parent terms: is a abnormal adrenal gland morphology
